Organism: Homo sapiens
Source: GenCC gene-disease validity submissions

Genes (1):
- SCN4A (sodium voltage-gated channel alpha subunit 4): strong (autosomal recessive, Ambry Genetics); strong (autosomal recessive, Genomics England PanelApp); limited (autosomal recessive, Labcorp Genetics (formerly Invitae)) PMID:12766226 PMID:25707578; supportive (autosomal recessive, Orphanet) PMID:20301347

Disease: congenital myasthenic syndrome 16
Identifier: MONDO:0013620
